Organism: Xenopus tropicalis
Source: Gene Ontology annotations
Aspect: biological process
Evidence codes: IBA biological aspect of ancestor

Genes annotated directly (2):
- nr1h2 (nuclear receptor subfamily 1 group H member 2): involved in, IBA
- zdhhc8 (zinc finger DHHC-type containing 8): involved in, IBA

GO term: positive regulation of cholesterol efflux
Any process that increases the frequency, rate or extent of cholesterol efflux. Cholesterol efflux is the directed movement of cholesterol, cholest-5-en-3-beta-ol, out of a cell or organelle.
Identifier: GO:0010875
Parent terms: is a regulation of cholesterol efflux; is a positive regulation of cholesterol transport
Regulates: positively regulates cholesterol efflux
